Synaptic term: presynapse
Species: Homo sapiens
Database: SynGO expert annotations, shown on human orthologs
Identifier: GO:0098793
Parent terms: under synapse
Child terms with annotated genes: presynaptic cytosol (54); presynaptic cytoskeleton (6); presynaptic active zone (109); presynaptic endocytic zone (21); presynaptic endosome (13); synaptic vesicle (154); neuronal dense core vesicle (40); presynaptic membrane (162); presynaptic ribosome (52); presynaptic ER (4)
Further genes annotated only to more specific terms: 513

Genes annotated directly (183):
- SEMA7A: (Intact tissue, Cultured neurons, Antibody, Confocal, Electron Microscopy) PMID 25201975
- PRAF2: (Intact tissue, Antibody, Electron Microscopy) PMID 26645984
- DBNL: (Intact tissue, Antibody, Electron Microscopy) PMID 11595038
- ARF6: (Cultured neurons, Antibody, Confocal) PMID 26731518
- HSPA8: (Intact tissue, Antibody, Electron Microscopy, Western blot, Biochemical fractionation) PMID 9878698; (Intact tissue, Antibody, Confocal) PMID 24616664
- PRUNE2: (Intact tissue, Antibody, RNAi / shRNA, Electron Microscopy, Confocal, Biochemical fractionation) PMID 23059019
- S1PR1: (Intact tissue, Antibody, Western blot, Biochemical fractionation) PMID 35781853
- GNAS: (Intact tissue, Antibody, Electron Microscopy) PMID 15063169
- LINGO1: (Cultured neurons, Antibody, Confocal, Super resolution) PMID 31171447
- PRSS12: (Intact tissue, Antibody, Electron Microscopy) PMID 12459588; (Intact tissue, Antibody, Electron Microscopy) PMID 18230682
- NECAP1: (Cultured neurons, Antibody, Confocal) PMID 16879712
- RNF34: (Intact tissue, Cultured neurons, Antibody, Electron Microscopy, Confocal) PMID 25193658
- NECAB2: (Intact tissue, Antibody, Electron Microscopy) PMID 17689978
- ROGDI: (Intact tissue, none of the above, Mass-spectrometry, Biochemical fractionation) PMID 23622064; (Intact tissue, Cultured neurons, Over-expression, Antibody, Wide-field fluorescence) PMID 29150638
- CD44: (Intact tissue, Antibody, Electron Microscopy) PMID 27798233
- SLC2A4: (Intact tissue, Cultured neurons, Genetic transformation, Antibody, Confocal) PMID 28111082
- SH3GL1: (Intact tissue, Antibody, Electron Microscopy) PMID 17088211
- AP3D1: (Intact tissue, Antibody, Electron Microscopy, Confocal) PMID 20089890
- DSTN: (Cultured neurons, Intact tissue, Antibody, Electron Microscopy, Confocal) PMID 22046357
- DGKQ: (Intact tissue, Cultured neurons, Antibody, Confocal, Western blot, Biochemical fractionation) PMID 26748701
- LRFN2: (Intact tissue, Cultured neurons, Antibody, Electron Microscopy, Confocal) PMID 31368584
- CD47: (Intact tissue, Genetic transformation, Antibody, Super resolution, Biochemical fractionation) PMID 30308165
- GPM6A: (Intact tissue, Antibody, Electron Microscopy) PMID 10447243
- SPTBN2: (Intact tissue, Antibody, Electron Microscopy) PMID 3531427
- YWHAH: (Intact tissue, Antibody, IP + WB/MSMS) PMID 15543142
- CADPS: (Intact tissue, Antibody, Electron Microscopy, Western blot, Biochemical fractionation) PMID 14530279
- NAPA: (Intact tissue, Antibody, Electron Microscopy, Microscopy, Western blot, Biochemical fractionation) PMID 11718992
- DVL1: (Cultured neurons, Over-expression, Antibody, Wide-field fluorescence) PMID 16818724
- FBXO45: (Intact tissue, Cultured neurons, Antibody, Electron Microscopy, Confocal) PMID 19996097; (Intact tissue, Antibody, Confocal) PMID 15208641
- AP1S1: (Cultured neurons, Antibody, Super resolution) PMID 20203623
- RABAC1: (Cultured neurons, Antibody, Confocal) PMID 31074746
- MAP1LC3B (microtubule associated protein 1 light chain 3 beta): (Cultured neurons, Antibody, Super resolution) PMID 31784514
- GIT1: (Intact tissue, Antibody, Confocal) PMID 26637799
- KALRN: (Intact tissue, none of the above, Mass-spectrometry, Biochemical fractionation) PMID 23622064
- CPLX1 (complexin 1): (Intact tissue, Antibody, Confocal) PMID 26019341; (Intact tissue, Antibody, Electron Microscopy) PMID 10430466
- TLN2: (Intact tissue, Antibody, Confocal, IP + WB/MSMS) PMID 12422219
- CDK5R2: (Intact tissue, Cultured neurons, Antibody, Electron Microscopy, Confocal, Biochemical fractionation, Western blot) PMID 10923673
- DISC1: (Intact tissue, Antibody, Electron Microscopy) PMID 16736468
- VPS16: (Intact tissue, Cultured neurons, Non-neuronal tissue, Over-expression, Antibody, Wide-field fluorescence, Western blot, Biochemical fractionation, IP + WB/MSMS) PMID 17027648
- TNIK (TRAF2 and NCK interacting kinase): (Intact tissue, Cultured neurons, Antibody, Electron Microscopy, Confocal) PMID 20838393
- EPHA3 (EPH receptor A3): (Intact tissue, Antibody, Confocal) PMID 22275477
- CD2AP: (Intact tissue, Antibody, Confocal) PMID 31412248
- APBB1: (Intact tissue, Antibody, Electron Microscopy) PMID 16330549; (Cultured neurons, Antibody, Confocal) PMID 12843239
- TRPC5: (Intact tissue, Antibody, Biochemical fractionation, Confocal) PMID 17928293
- APPL1: (Cultured neurons, Antibody, Confocal) PMID 21236345
- SDCBP: (Intact tissue, Antibody, Western blot, IP + WB/MSMS) PMID 15276154
- NPY2R: (Intact tissue, Antibody, Electron Microscopy) PMID 29775703
- CAPN1: (Intact tissue, Antibody, Electron Microscopy) PMID 2843999
- DAAM1 (dishevelled associated activator of morphogenesis 1): (Intact tissue, Cultured neurons, Antibody, Western blot, Biochemical fractionation, IP + WB/MSMS, Confocal) PMID 25897839
- GRK3: (Intact tissue, Antibody, Electron Microscopy) PMID 1403099
- SGIP1: (Cultured neurons, Over-expression, Confocal, IP + WB/MSMS) PMID 31053155; (Cultured neurons, Over-expression, Antibody, Confocal, Y2H) PMID 26970018
- APBA2: (Intact tissue, Antibody, Electron Microscopy) PMID 20369384
- GNA11: (Intact tissue, Antibody, Biochemical fractionation, IP + WB/MSMS, Western blot) PMID 17144906
- ARPC2: (Intact tissue, Antibody, Electron Microscopy) PMID 34269176
- DOCK1: (Intact tissue, Genetic transformation, Over-expression, Confocal) PMID 22451697
- RAB1A: (Intact tissue, none of the above, Mass-spectrometry, Biochemical fractionation) PMID 23622064
- RAB33B: (Intact tissue, Cultured neurons, Over-expression, Antibody, Wide-field fluorescence, Western blot, Mass-spectrometry, Biochemical fractionation) PMID 20926670
- SNX9: (Cultured neurons, Antibody, Confocal) PMID 17681954
- PDLIM5: (Intact tissue, Antibody, Microscopy) PMID 19636345
- AP3B2: (Cultured neurons, Antibody, Confocal) PMID 24133283
- SHROOM4: (Cultured neurons, Intact tissue, Antibody, Super resolution, Biochemical fractionation, Electron Microscopy) PMID 28262662
- NOS1AP: (Cultured neurons, Over-expression, Confocal) PMID 20357130
- RGS7BP: (Intact tissue, Antibody, Electron Microscopy) PMID 27965545
- KIF2C: (Intact tissue, Cultured neurons, Antibody, Western blot, Biochemical fractionation, Confocal) PMID 35138249
- SRCIN1: (Cultured neurons, Antibody, Electron Microscopy, Confocal) PMID 18662323; (Cultured neurons, Antibody, Confocal) PMID 29161354
- PRKN: (Intact tissue, Antibody, Electron Microscopy) PMID 15480834
- CDK5R1: (Cultured neurons, Antibody, Confocal, Western blot) PMID 24254883
- S1PR2: (Intact tissue, Antibody, Western blot, Biochemical fractionation) PMID 35781853
- SEPTIN6: (Intact tissue, Antibody, Electron Microscopy) PMID 11064363
- S1PR4: (Intact tissue, Antibody, Western blot, Biochemical fractionation) PMID 35781853
- RGS7: (Intact tissue, Antibody, Electron Microscopy) PMID 27965545
- BIN1: (Intact tissue, Antibody, Electron Microscopy) PMID 30967682
- RTN3: (Cultured neurons, Antibody, Confocal) PMID 14746891
- EPB41L1: (Intact tissue, Antibody, Electron Microscopy) PMID 17335044
- CACNB1: (Cultured neurons, Over-expression, Antibody, Wide-field fluorescence) PMID 19996312
- VAMP1 (vesicle associated membrane protein 1): (Intact tissue, Antibody, Western blot, Mass-spectrometry, Biochemical fractionation) PMID 24876496
- UBE2M: (Intact tissue, Antibody, Biochemical fractionation, Western blot) PMID 25581363
- SLC24A2: (Intact tissue, Antibody, Electron Microscopy) PMID 26410028
- PPP1R9A: (Intact tissue, Antibody, Electron Microscopy) PMID 15217898
- ADD1: (Intact tissue, Antibody, Confocal) PMID 21435557
- STON2: (Cultured neurons, Over-expression, Antibody, Confocal, Protein-protein interaction) PMID 16459302
- RTN4R: (Intact tissue, Antibody, Electron Microscopy) PMID 24966370
- PFN1: (Intact tissue, Cultured neurons, Antibody, Electron Microscopy) PMID 15654839
- SEPTIN4: (Intact tissue, Antibody, Confocal, IP + WB/MSMS) PMID 17296554
- SEPTIN9: (Intact tissue, Antibody, Western blot, Biochemical fractionation) PMID 21767234
- SPHK1: (Cultured neurons, Over-expression, Confocal) PMID 24929359
- PRNP (prion protein (Kanno blood group)): (Intact tissue, Antibody, Electron Microscopy) PMID 12067470
- DNM3: (Intact tissue, Antibody, Confocal) PMID 21689597
- SUMO2: (Intact tissue, Antibody, Confocal, Western blot, Biochemical fractionation) PMID 37009224
- PPFIBP2: (Intact tissue, none of the above, Mass-spectrometry, Biochemical fractionation) PMID 23622064
- YWHAG: (Cultured neurons, Antibody, Confocal) PMID 16982421
- FAAH (fatty acid amide hydrolase): (Intact tissue, Antibody, Electron Microscopy) PMID 15233753
- PRKACA: (Intact tissue, Antibody, Confocal) PMID 11716788
- THY1: (Intact tissue, Genetic transformation, Confocal) PMID 11086982
- GAP43: (Intact tissue, Antibody, Electron Microscopy) PMID 16203100
- CNTN6: (Intact tissue, Antibody, Confocal, Western blot, Biochemical fractionation) PMID 19672956
- RPS27: (Intact tissue, Antibody, Mass-spectrometry, Biochemical fractionation) PMID 23622064
- EPS15L1: (Intact tissue, Genetic transformation, Electron Microscopy, Western blot, Biochemical fractionation, Confocal) PMID 30692166
- HIP1: (Intact tissue, Antibody, Electron Microscopy) PMID 16320245
- PPFIA4: (Intact tissue, Antibody, Confocal) PMID 21618222
- NPY5R (neuropeptide Y receptor Y5): (Cultured neurons, Antibody, Wide-field fluorescence) PMID 22190627
- SLC29A1: (Intact tissue, Antibody, Electron Microscopy, Microscopy) PMID 16226730
- STXBP5: (Cultured neurons, Antibody, Confocal) PMID 16186257; (Cultured neurons, Antibody, Electron Microscopy) PMID 28746398
- RGS4: (Intact tissue, Antibody, Electron Microscopy) PMID 19153107
- SEPTIN2 (septin 2): (Intact tissue, Antibody, Biochemical fractionation, Western blot) PMID 21767234
- KCNJ6: (Intact tissue, Antibody, Electron Microscopy) PMID 23804514
- RAB6A: (Intact tissue, Antibody, Western blot, Mass-spectrometry, Biochemical fractionation) PMID 20926670
- GIT2: (Intact tissue, Antibody, Confocal) PMID 26637799
- CALY: (Intact tissue, Antibody, Electron Microscopy) PMID 16595675
- GIPC1: (Intact tissue, Antibody, Electron Microscopy) PMID 16819522
- VPS52: (Cultured neurons, Antibody, Electron Microscopy) PMID 32473257
- ATG9A: (Intact tissue, Genetic transformation, Confocal) PMID 27396362
- SYNJ1: (Intact tissue, Antibody, Wide-field fluorescence) PMID 7982917
- GNB5: (Intact tissue, Antibody, Electron Microscopy) PMID 27965545
- NTRK2: (Cultured neurons, Antibody, Super resolution, Confocal) PMID 31784514
- PTK2B: (Intact tissue, Antibody, Electron Microscopy, Confocal) PMID 28555636
- CAP1: (Cultured neurons, Antibody, Over-expression, Confocal, Super resolution) PMID 36264429
- SNAPIN: (Cultured neurons, Antibody, Confocal) PMID 20696250
- CACNB4: (Cultured neurons, Over-expression, Wide-field fluorescence) PMID 10931840
- GAD2: (Intact tissue, Antibody, Electron Microscopy) PMID 15844209
- AAK1 (AP2 associated kinase 1): (Cultured neurons, Antibody, Confocal) PMID 11877461
- DDN: (Intact tissue, Antibody, Electron Microscopy) PMID 33524899
- ADD2: (Intact tissue, Antibody, Confocal) PMID 21435557
- GNAQ: (Intact tissue, Antibody, Biochemical fractionation, IP + WB/MSMS, Western blot) PMID 17144906
- SCRN1: (Cultured neurons, Antibody, Confocal) PMID 31441084
- UNC13C: (Intact tissue, Antibody, Confocal) PMID 23658173
- AMPH: (Cultured neurons, Antibody, Confocal) PMID 11879655
- SRPK2: (Cultured neurons, Antibody, Confocal) PMID 31671734
- PFN2: (Intact tissue, Antibody, Electron Microscopy) PMID 17541406
- RNF138: (Intact tissue, Cultured neurons, Antibody, Western blot, Biochemical fractionation, Confocal) PMID 28167673
- GAD1: (Intact tissue, Genetic transformation, Electron Microscopy) PMID 21584649
- GRB2: (Intact tissue, Antibody, Western blot, Biochemical fractionation, IP + WB/MSMS) PMID 8022809
- SEPTIN8: (Cultured neurons, Antibody, Electron Microscopy, Confocal, Biochemical fractionation) PMID 19196426
- VPS35: (Intact tissue, Cultured neurons, Antibody, Electron Microscopy, Confocal) PMID 29445238
- PPP1CC: (Intact tissue, Antibody, Electron Microscopy) PMID 7724573
- CRMP1 (collapsin response mediator protein 1): (Cultured neurons, Intact tissue, Antibody, Confocal, Biochemical fractionation, Western blot) PMID 18003833
- CPLX2: (Intact tissue, Antibody, Electron Microscopy) PMID 10430466; (Intact tissue, Antibody, Confocal) PMID 26019341
- ARFGEF2: (Intact tissue, Antibody, Electron Microscopy) PMID 15198677
- DPYSL2: (Cultured neurons, Antibody, Confocal) PMID 19903690; (Intact tissue, Cultured neurons, Antibody, Confocal, IP + WB/MSMS) PMID 19755421
- NAPB: (Intact tissue, Antibody, Electron Microscopy, Microscopy, Western blot, Biochemical fractionation) PMID 11718992
- EXOC7: (Cultured neurons, Antibody, Super resolution, Confocal, Biochemical fractionation, Western blot) PMID 30374940
- BACE1: (Intact tissue, Antibody, Electron Microscopy, Confocal) PMID 23820808
- OPHN1: (Cultured neurons, Antibody, Confocal) PMID 15034583
- STX3: (Cultured neurons, Over-expression, Antibody, Confocal) PMID 27662481
- SIPA1L2 (signal induced proliferation associated 1 like 2): (Cultured neurons, Antibody, Super resolution, Confocal) PMID 31784514
- RAB6B: (Cell-free system, Antibody, Western blot, Mass-spectrometry, Biochemical fractionation) PMID 20926670
- SEPTIN5: (Intact tissue, Antibody, Electron Microscopy) PMID 11064363
- CADPS2: (Intact tissue, Antibody, Electron Microscopy) PMID 14715936
- S1PR5: (Intact tissue, Antibody, Western blot, Biochemical fractionation) PMID 35781853
- SLC9A6 (solute carrier family 9 member A6): (Cultured neurons, Over-expression, Antibody, Confocal, IP + WB/MSMS) PMID 33372133
- MAGI1: (Intact tissue, Antibody, Confocal) PMID 20219992
- MRTFA: (Cultured neurons, Antibody, Confocal, Western blot, Biochemical fractionation) PMID 29335431
- CASKIN1 (CASK interacting protein 1): (Intact tissue, Antibody, Confocal) PMID 25123431
- AP1G1: (Cultured neurons, Antibody, Super resolution) PMID 20203623
- ITGA2: (Intact tissue, Antibody, Confocal) PMID 15501602
- SEPTIN3: (Cultured neurons, Antibody, Electron Microscopy, Confocal) PMID 15485489; (Intact tissue, Antibody, Electron Microscopy) PMID 35932293
- PTPRN2: (Intact tissue, Antibody, Electron Microscopy) PMID 27630542
- RAB8B: (Intact tissue, Cultured neurons, Over-expression, Wide-field fluorescence, Mass-spectrometry, Biochemical fractionation) PMID 20926670
- MRTFB (myocardin related transcription factor B): (Cultured neurons, Antibody, Confocal, Western blot, Biochemical fractionation) PMID 29335431
- GNAL: (Intact tissue, Antibody, Electron Microscopy) PMID 15063169
- KIF1B (kinesin family member 1B): (Cultured neurons, Antibody, Confocal) PMID 22945799
- PPP1CA (protein phosphatase 1 catalytic subunit alpha): (Intact tissue, Antibody, Electron Microscopy) PMID 7724573
- UNC13B: (Intact tissue, Antibody, Confocal) PMID 23658173
- S1PR3: (Intact tissue, Antibody, Western blot, Biochemical fractionation) PMID 35781853
- PTN: (Intact tissue, Antibody, Electron Microscopy) PMID 7955321
- FLOT1: (Intact tissue, Antibody, Electron Microscopy) PMID 12591123
- RAPGEF4: (Cultured neurons, Antibody, Antagonist / agonist, Confocal, Whole-cell patch clamp) PMID 19734897
- VPS18: (Intact tissue, Cultured neurons, Non-neuronal tissue, Antibody, Wide-field fluorescence, Western blot, Biochemical fractionation, IP + WB/MSMS) PMID 17027648
- CPEB2: (Intact tissue, Genetic transformation, Electron Microscopy) PMID 23083740
- SHH: (Intact tissue, Antibody, Electron Microscopy) PMID 22446553
- DCX: (Intact tissue, Antibody, Electron Microscopy) PMID 33978223
- NPTX2: (Intact tissue, Antibody, Electron Microscopy) PMID 35501343
- CASK (calcium/calmodulin dependent serine protein kinase): (Intact tissue, Antibody, Electron Microscopy) PMID 9660869; (Intact tissue, Antibody, Confocal) PMID 25123431
- GRK2: (Intact tissue, Antibody, Electron Microscopy) PMID 1403099
- SYNJ2: (Intact tissue, Antibody, Wide-field fluorescence) PMID 11498538
- KIF21A: (Cultured neurons, Cell-free system, Intact tissue, Antibody, Over-expression, Confocal, IP + WB/MSMS, Y2H) PMID 22442075
- GNAI2: (Intact tissue, Antibody, Electron Microscopy) PMID 22878538
- SYT10: (Intact tissue, Antibody, Confocal) PMID 28683263
- MGLL: (Intact tissue, Antibody, Electron Microscopy) PMID 22783023; (Intact tissue, Antibody, Electron Microscopy) PMID 15233753
- EHD1: (Intact tissue, Antibody, Confocal) PMID 21957258
- RNF216: (Intact tissue, Antibody, Electron Microscopy) PMID 24945773
- RMDN3: (Cultured neurons, Intact tissue, Antibody, Western blot, Biochemical fractionation, Super resolution) PMID 30841933
- CNRIP1: (Intact tissue, Antibody, Confocal) PMID 25772509
